KMT2B (lysine methyltransferase 2B)
Homo sapiens, ChEA3 tissue library, all tissues

Content: genes co-expressed with the factor in samples of this tissue

Co-expressed genes (300):
SRRM2, PRR12, CIC, LENG8, ATXN2L, SRCAP, TMEM259, PRRC2A, SYMPK, REXO1, DNM2, FBRS, SNRNP70, SF1, ANAPC2, ZMIZ2, CLASRP, KDM2A, NCOR2, ZNF865, INTS1, SBF1, UPF1, PPP6R1, MLLT6,
SCAF1, PCNX3, HNRNPUL1, PACS1, KDM5C, CAPN15, DCAF15, ACIN1, PKD1P1, PPP1R12C, PHRF1, TNRC18, HCFC1, ARHGEF1, FBRSL1, TAF1C, RP11-958N24.1, GRK2, CNOT3, GAK, SF3A2, INPPL1, SBNO2, TYK2, CSNK1G2,
SCRIB, TNK2, ERF, NUMA1, U2AF2, CHERP, NBEAL2, ZSWIM8, DENND4B, BAG6, HDAC7, MINK1, BAZ2A, TAOK2, CPSF1, SETD1A, LRCH4, MAN2C1, SEPTIN9, STRN4, SH2B1, SETD1B, ATN1, POM121, MED25,
PBX2, RNF44, MAPK8IP3, EML3, ULK1, BCL9L, CABIN1, MYO9B, ZNF316, NDOR1, DOT1L, SIN3B, PTPN23, KMT2D, OGFR, SEC16A, BRD2, POLR2A, MGRN1, MAP2K7, ARFGAP1, PRRC2B, FAM193B, ATP13A1, CHD3,
MTA1, MED15, MARK2, HDAC10, XAB2, TUBGCP6, SUN2, ABCA7, ENGASE, PIEZO1, AKT1, RAI1, SKI, KHSRP, SUPT5H, TRRAP, MBD6, SUPT6H, WDTC1, MOGS, HNRNPL, CSK, ATG2A, SGSM2, CICP14,
CRTC2, TRAPPC14, USF2, ATXN7L3, CREBBP, RP11-1212A22.1, CLCN7, EHBP1L1, FBXL19, GATAD2A, BTBD2, RAVER1, STAT6, SMG5, MAFK, TMC6, ZC3H7B, ANKRD52, NEURL4, TEPSIN, PPP1R9B, NUP210, ZDHHC8, SH3GLB2, WDR81,
KLF13, SNAPC4, ABHD17A, ZNF592, DHX34, GCN1, EP400, AKT2, ASXL1, SAMD4B, NOP53, TRIM28, TGFB1, PRKCSH, LDB1, TRAPPC10, PTBP1, KDM4B, CLUH, AP3D1, CCAR2, RAPGEF1, ARHGAP4, PILRB, GNB2,
PARP10, UBTF, CPSF7, NLRC5, SRRT, ARHGAP45, WASH2P, PLCG1, ZNF598, MAML1, TSC2, SIPA1L3, DGKZ, ARAP1, MIB2, TRABD, MROH1, WASH5P, SART1, AKAP8L, CARMIL2, AXIN1, MAU2, GSK3A, MAZ,
TMEM63A, ARHGEF2, AKNA, SH3BP1, RUSF1, ATP2A3, GRK6, RP11-206L10.2, SYNGAP1, ZNF777, REPIN1, MCM3AP, FMNL1, RHOT2, PLXNB2, ILF3, MAP3K11, USP19, RARA, CARM1, FAM53B, DHX38, KDM6B, UBR4, MYO15B,
INO80E, DGKQ, AKAP17A, RAB35, KHNYN, ACAP3, RERE, CMTR1, EEF2, PKN1, ELF4, ARID1A, MYBBP1A, TLE5, EVL, TCIRG1, FUS, CUL9, DGKD, POM121C, POLRMT, DVL3, HTT, ARHGEF18, ANKRD11,
KLF16, PPAN-P2RY11, DDX39B, INF2, MLLT1, CEP170B, HIRA, SF3A1, CIZ1, PRPF8, MEF2D, CTDSP1, SLC4A2, FOXP4, CYTH1, SYVN1, TBC1D9B, NELFB, FBXL6, DIDO1, KAT2A, MLXIP, TCF3, RALGDS, CDK11B,
CCDC88C, SAP25, ACTN4, STK11, SREBF2, MKNK2, CAMTA2, DAZAP1, DHX37, SIPA1, GRAMD1A, DUS1L, SMPD4, ZC3H3, TNFRSF14, TEP1, MYH9, TCF20, PKD1P6, TBC1D10B, NOP9, NPEPL1, PGGHG, CRAMP1, PRMT2IP
